Factor: Ubtf (upstream binding transcription factor, RNA polymerase I)
Species: Mus musculus
Database: ChIP-Atlas target genes
Method: ChIP-seq peaks within 1 kb of the transcription start site, averaged over public experiments; at most 1,000 genes are listed

Genes ranked by mean peak score (1000):
Sspn, Tlk2, Ino80d, Psmd3, Hmgxb4, Selenot, Atg2a, Wbp4, Elf1, Mark2, Upf1, Kdm4b, Secisbp2l, Nipbl, Kdelr1, Setd2, Pak3, Zc3h7b, Cnot4, Naa25, Pcbp2, Hectd1, Znhit2, Ankrd52, Map2k4,
Socs6, Gpd2, Nrf1, Dis3l, Oasl1, Tjp2, Rac1, Ubap2l, Ltap1, Ube2j1, Fbxw4, Nipsnap2, Kdm3b, Usp3, Parp2, Cxcl5, Crppa, Asmt, Etnk1, Cpq, Zfp560, Cltc, Cers2, Anxa9, Dcun1d1,
Gpr141, Trim29, Top2b, Snw1, H3c6, Aven, Clcn4, Ermp1, Scyl1, Cul1, Enho, Pcgf2, Pomt2, Gstz1, Zbtb7a, Pik3ca, Ccn3, H4c11, H4c3, H2bc12, H2ac12, Senp6, Cul3, Gadd45a, Wdr53,
Fbxo45, Kcmf1, Smndc1, Mrpl58, Atl3, H2bc4, H2ac6, Vwa8, Gtf2a1, Tdpoz3, Pon2, Cebpg, Prcc, Urgcp, Dapk2, Ccdc107, Prdm15, H2bc24, H2bc23, H2ac24, H2ac23, H4c18, Pbld2, Hnrnph3, Bend3,
Zfp882, Ebf1, Copz1, Zfp62, Ctbp2, H3c7, H3c2, H3f3a, H3c3, Zmynd11, H4c6, Jsrp1, H2bc15, H2ac15, Fam3c, H4c4, H3c13, H2bc18, Isy1, H3c15, H3c14, H1f2, H2bc13, H2ac13, Crtc3,
Slc44a1, Eif4e2, Ccdc88a, BC107364, Nup50, Nsd3, Dhx15, Taf5, Ints10, H4c1, Klhl42, Snx9, H3c10, Gm13285, H2ac4, Setd3, Ccnk, Cep85l, Vrk2, Calcrl, Tas2r134, Rnpepl1, Dnm1l, Gm13290, Gm13289,
Pten, Cfap298, Zfp710, Naxe, H4c17, H2bc6, Pm20d2, Cdkn2c, H2bc1, H2ac1, Znrf1, Zfp746, Tars3, H2bc9, Trib3, Endod1, Nop14, Grk4, H4c12, Psmg1, Ets1, Dstyk, Hrob, H2bc11, H2ac11,
Rnf14, Nr2f6, Usp30, Rab11fip2, Lrp6, H4c14, Rasa2, Pcyt1a, H4c9, H2ac19, H2ac18, Otud7b, Vps54, Tatdn3, Nsl1, Enc1, Lnpep, Kbtbd7, Bod1l, H1f3, H2bc21, H2ac21, H2ac20, Psmd14, Dut,
Dhrs13, Rhbdl3, Clip2, Ahctf1, Zfp771, Tpra1, H4c2, Unc45a, Keap1, H3c11, Fnbp4, Gm13279, Gm13278, Amfr, Rnf8, Med26, Ptgr3, Tshz1, Rad54l2, Rrp15, H1f4, Flvcr1, H2bc22, H2ac22, Plpp3,
Erdr1x, Setd5, Hdac7, H4c8, H2ac10, Ythdf2, Fbxo11, Tmem267, Tm7sf3, Esyt3, Eef2k, Prorp, Rfx7, Lrrk1, Trim26, Smpd3, Zpbp, H2bc14, H2ax, Mcu, B4galnt1, Bank1, Sfi1, Fam227b, Dtwd1,
Dlg4, Ap3s2, Jak2, Glg1, Herc2, B3gat1, H3c1, H2bc8, H2ac8, Fbxo4, Mthfd2l, Vps36, Pdap1, Bud31, Arhgap31, H2bc7, H2ac7, Mmgt2, Lrrc75a, Pigl, Slc48a1, H3c8, Clip1, Peli1, Lemd2,
Abr, Ptpn9, Ccnc, Zfp319, Usb1, Ppp3cb, Rnf103, Pcbd2, Gm13288, Eif2s3y, Vegfa, Tob1, Rnaset2b, Rnaset2a, Arhgef28, Dennd1a, Rps29, Pank2, Cdk5r1, H3c4, Ndel1, Erp29, D030056L22Rik, Vmp1, Ptrh2,
Fam171a2, Carmil1, Slc26a4, Rnf13, Ppm1e, Rnpep, Tbc1d7, Agpat5, Supt16, Slc37a2, Pan3, Ldb1, Ndfip2, Nrdc, Vps37d, Nckap1, Misp3, Rnf125, Gng10, Ddhd2, Sik2, Pitpnc1, Kctd6, Ndfip1, Zbtb26,
Rb1cc1, Rabgap1, Herpud2, Ankle2, Tm9sf3, Elmo1, Neurl4, 2810408A11Rik, Zfyve16, Pcid2, Med13l, Cul4a, Ccdc142, Adss, 2300009A05Rik, Smad7, Ncbp2, Ncbp2as2, Tesk2, Arl2bp, Nr2c1, Dennd1b, Atp11b, Tmem165, Sertad2,
Birc2, Tcta, Rhoa, Ralgapa1, Kcnk3, Gm13287, Elac1, Tmem65, Ccdc117, AA414768, Gpcpd1, Mettl16, Gpbp1, Katnal1, Furin, Cecr2, Ubtf, Rhot1, H4f16, Ssh1, Uimc1, Scn4b, Pdcd7, Cmas, Nploc4,
Lrrc8c, Fnta, Whamm, Sh3bp5, Brk1, Itsn2, Psmc2, Smurf2, Eeig2, Usp2, Scaf11, 5730455P16Rik, Slain1, Kctd20, Ccdc69, Btbd8, Atad2, Thap1, Gclm, Nphp3, D630045J12Rik, Yipf2, Timm29, Fxr2, Egln1,
Smarcd2, Extl3, Ulk2, Ppp1r2, Scrt2, Pdlim5, Trpm7, Fibp, Uqcrh, Tm2d2, Lrrc41, Adam9, Skp1, Arid1a, Faf1, Oxct1, Cish, Utp14b, Hipk3, Fus, Acsl3, Pim1, Pikfyve, Idh1, Tram1,
Klrg2, Bicdl1, Ino80, Tial1, Nsfl1c, Ctnnbip1, Aggf1, Tprkb, Rnft1, Nat8f1, Dcakd, Zfp672, Ptms, Dgkg, Atp1b3, Ankrd40, Plekhm2, Noxa1, Il6ra, Fam149b, Ecd, Ywhab, Ptpn2, Osbpl11, Zdhhc21,
Tmem198, Mcl1, Chpf, Cep135, Stau2, Myl4, Map3k3, Cdc27, Snx5, Mgme1, Wipf2, Prep, Gnl2, Smg1, Scarb2, Zcchc2, Tbx1, Med13, Ifngr1, Prkar2b, Prag1, Maml1, Gfod1, Pias3, Malt1,
Katnbl1, Ncapg, Crim1, Vps4a, Tmem123, Tefm, Ifnz, Dvl3, Ica1l, Bpi, Smim14, Gm13275, Ube2d2a, Tbc1d20, Pih1d2, Nkapd1, Sltm, Lrp11, Ric1, Vdac1, Gm13272, Coro6, Impdh1, Rnf38, Sos1,
Dgcr8, Zbtb8os, Rbbp4, Inafm2, Sppl2a, Ncoa7, Mmadhc, Itgav, Tsen54, Sytl2, Srp68, Ypel1, Usp12, Rnf185, Elf2, Mras, Fam43a, Snx33, Rassf3, Papss2, Elavl1, Zc3h6, Ranbp9, Brpf3, Shld2,
Glud1, Mrps34, Gabpb2, Eme2, Zfp143, Prdm1, Mtss1, Cln6, Rdh10, Usp24, Rnf6, Rgcc, Paip1, Itpr2, Tox, Capn2, Birc5, Iqgap1, Wdr26, Gyg1, Rab5b, Plekhg3, Nde1, Wnk1, Sorbs1,
Nedd9, Acvr1b, Pbrm1, Thrap3, Stx18, Rnf19a, Bmal1, Ybey, Pus10, Mcm3ap, Cpeb2, Capn15, Zc3h12c, Nt5m, Slc25a38, Fgfbp3, Znrf2, Trp53bp2, Ikzf1, Marchf7, Gna13, Foxj2, Stim2, Slc25a33, Csf1,
Sec24b, Mtor, Ddr1, Mrpl16, Parl, Ccdc38, Amdhd1, Vamp1, Gipc3, Cenpv, Cdc42bpa, Zfp398, Med14, Ebpl, Camk1d, Pip4k2a, Lpcat4, Tut7, Dmxl1, Dicer1, Dedd, Smarce1, Naa16, Bcl6, Prkca,
Slc72a1, Vcp, Prkcz, Papola, Gm13286, Pusl1, Acap3, Phlda3, Stat5b, Slc38a5, Plxnc1, Dnm2, Zdhhc3, Runx2, Nfyb, Exosc7, Smox, Npepps, Mex3b, Ints12, Gstcd, Xxylt1, Vsig10, Atxn7l3b, Rnf168,
Vdac3, Sf3a3, Rab5if, Foxp4, Bcl10, Srsf11, Dennd4b, Gorasp2, Rcn2, Kpna4, Gtf3c3, Zfp777, Vps25, Top3b, Rab43, Kctd18, Mbtps2, Synrg, Gars1, Heg1, Rabep1, Itpr1, Sdf4, Mppe1, Clec4a2,
B3galt6, Spire2, H2bc3, Anp32b, Trmt10c, Sem1, Dock9, Zfp341, Phc2, Mrpl39, Kmt5b, Gm13276, Fasn, Dnajc21, Maco1, Nudt3, Hexim2, Tbc1d12, Socs3, Endov, Tiparp, Ppil3, Nif3l1, Zfp12, Zcchc24,
Sec24a, Mrpl53, Dek, Tmem60, Phtf2, Lgr4, Cnppd1, C2cd2, Nsmaf, Map4k5, D17H6S53E, Atl1, Arfgap2, Rai14, Mtmr12, Grcc10, Scand1, Lmo2, Cnot11, Cnbd2, Itpkb, Cuedc1, Rdm1, Man2c1, Kpnb1,
H1f1, Ern1, Sypl1, Gdpd5, Skic2, Nelfe, Zc3h8, Rufy3, Mcat, Snx15, Pros1, Metap1, Ksr1, Dcaf10, Zfp212, Per2, Mkln1, Ell2, Ube2k, Kmt2d, Eya1, Ets2, Celf2, Zcchc9, Zbtb38,
Tmem62, Insyn1, Syk, Eif4e, Zfp607b, Cpped1, Ppp1r9b, Fem1b, Casp8, Actn1, Stag1, Ccnq, Pdia3, Myb, Cplx2, Catsper2, Xpr1, Nme8, Mvb12b, Map3k20, Eif4g2, Rusf1, Pink1, Lpgat1, Dexi,
Arih1, Abhd17b, 1110059E24Rik, Zfp282, Pnrc2, Hspa4, Gnaq, Gclc, Cyria, Bcl7c, Slc16a1, Mrpl44, Cd70, Ccdc134, Atrnl1, Zfand5, Oard1, Nfya, Gch1, St8sia6, Noc2l, Rmnd1, Myl12a, Dcph1, Cemip2,
Stxbp5l, Socs2, Six1, Parp1, Nup54, Cr1l, Rbms1, Zbtb7c, Iars2, Spast, Mex3c, Cab39, Med7, Hic1, Vps26a, Rdx, Mtmr9, Fam76b, Cep57, Atxn7, Tab2, Prune1, Phlda1, Mindy1, Hlx,
Ttc39c, Il10rb, Glrx3, Atosa, Adam10, Zfp36l2, Txnrd1, Tdrd3, Smarcc2, Prrc2b, Pacsin2, Luzp1, Tnfaip3, Taco1, Phf20l1, Gm13277, Dop1a, Strn3, Eeig1, Dgat1, Chordc1, Bbx, Ap4s1, Ptpmt1, Fbxo22,
Cux1, Cited4, Tuba1a, Rictor, Fli1, Agbl3, Ubtd2, Bcar3, Adck2, Slc25a32, Slc12a4, Ppp4r1, Med15, H2ac25, Fmnl1, Dcaf13, Ublcp1, Cdk14, Rbpms, Add3, Ube2o, Klhl23, Gdpd1, Sh3tc1, Cand2,
Apbb1ip, Zcwpw2, Ubxn2a, Rps6ka4, Mpp7, Mgat5, Map3k1, B3gnt2, Azi2, Eci2, Atp1a1, Tgfb3, Ncor1, Mtres1, Lrch3, Lif, Hnrnpf, Zfp3, Vps45, Ubn1, Smco4, Nvl, Nsmce4a, Irak2, Glyr1,
Erbin, Tpm4, Dnajc1, Chst11, Kcnq5, Trim8, Ptbp2, Macir, Dlg1, Sdhaf2, Rest, Map7d1, Map3k5, Cpsf7, Zfyve9, Mrps18c, Hnrnpa0, Helq, Gtf2i, Ccdc57, Zmym2, Zc3h7a, Tmod3, Slc35a3, Hivep2,
Arl8a, Vezf1, Twsg1, Lsm14a, Icmt, Dmap1, Atf3, Arid1b, Trib1, Mrpl4, Gng12, Hsd17b8, Gjd3, Cdk5rap1, Socs5, Hmgb1, Cirop, 2310057M21Rik, Srsf2, Rxylt1, Prpsap2, Pank1, Mfsd11, Slc35a1, Ggact,
Nrep, Ints8, Eci1, Aurkaip1, Exosc6, E2f5, Zfp74, Zfp423, Flt3, Utp3, Mlh1, Gnb2, Epm2aip1, Agap3, Sac3d1, Rbm14, Pfkfb3, Pex3, Pacc1, Gm21992, Crybg1, Commd7, Ciz1, Birc3, Adat2,
Ykt6, Tle3, Polr2b, Plekhm3, Noa1, Btg1, Acer3, Nme1, Lrrc8b, Epm2a, Dnajc24, Cpne2, Hps6, S100a10, Pi4kb, Exosc4, Cdc42se2, App, Zdhhc17, Spen, Slc35b1, Ctxnd1, Mrpl30, Mitd1, Kdm2b,
Ythdc2, Tgfbr2, Pard3b, Gkap1, Rnf141, Rhobtb2, Dusp7, Atad2b, Mgat4b, Camk2d, Szrd1, St7, Sh3rf1, Paqr8, Ccdc88c, Tlcd3a, Sec22b, Lsg1, Gtf3c6, Gpn3, Fam216a, Tc2n, Pigq, Pik3c2b, Mitf
